# regulation of synaptic vesicle transport

Organism: Mus musculus
Source: miEAA, miRPathDB GO Biological process mature

microRNAs (1):
mmu-miR-3964
